Organism: Homo sapiens
Source: HGNC gene groups

Members (3):
- ZNF711 (ZFX family zinc finger ZNF711)
- ZFX (zinc finger protein X-linked)
- ZFY (zinc finger protein Y-linked)

Gene group: ZFX transcription factor family
The ZFX family is a family of closely related transcription regulators that includes ZFX and ZNF711 encoded on the X-chromosome, and ZFY on the Y-chromosome. All encoded proteins have an acidic domain at the N-terminus thought to be an activation domain that interacts with other proteins that regulate transcription, a nuclear localization signal (NLS), and an array of ZNF domains containing a DNA-binding region. The ZNF domains beyond domain Z3 are arranged in even/odd two-finger repeats that have distinctive sequence signatures. References: PMID:39180464, PMID:32406922.
Identifier: HGNC group 3722
